# protein-arginine N-methyltransferase activity

Organism: Xenopus tropicalis
Source: Gene Ontology annotations
Aspect: molecular function
Evidence codes: IBA biological aspect of ancestor; IEA electronic annotation; ISS sequence or structural similarity

Catalysis of the reaction: S-adenosyl-L-methionine + (protein)-arginine = S-adenosyl-L-homocysteine + (protein)-N-methyl-arginine.

Genes annotated directly (2):
- prmt1 (protein arginine methyltransferase 1): enables, IEA; ISS
- prmt6 (protein arginine methyltransferase 6): enables, IEA; ISS

Genes annotated directly: enables, IEA (4):
carm1, carm1l, prmt8, prmt5

Genes annotated directly: enables, IEA; IBA (4):
- prmt7 (protein arginine methyltransferase 7)
- prmt9 (protein arginine methyltransferase 9)
- prmt3 (protein arginine methyltransferase 3)
- prmt2 (protein arginine methyltransferase 2)

Further genes annotated to more specific terms (2):
ndufaf7, mettl23

Identifier: GO:0016274
Synonyms: PRMT activity
Parent terms: is a protein methyltransferase activity; is a arginine N-methyltransferase activity
Child terms with annotated genes: protein-arginine omega-N monomethyltransferase activity (4); protein-arginine omega-N asymmetric methyltransferase activity (7); protein-arginine omega-N symmetric methyltransferase activity (3); histone H3R17 methyltransferase activity (1); histone H4R3 methyltransferase activity (4); histone H3R2 methyltransferase activity (3); histone H2AR3 methyltransferase activity (1)
